Compound: WAY-326129
Species: Homo sapiens
Database: Probes & Drugs

Targets (5):
- ALDH1A1 (aldehyde dehydrogenase 1 family member A1): biochemical pActivity 4.55
- HPGD (15-hydroxyprostaglandin dehydrogenase): biochemical pActivity 4.5
- KDM4E (lysine demethylase 4E): biochemical pActivity 4.5
- POLB (DNA polymerase beta): biochemical pActivity 4.45
- TSHR (thyroid stimulating hormone receptor): biochemical pActivity 4.8
